GO term: glucose metabolic process
Species: Xenopus tropicalis
Database: Gene Ontology annotations
Description: The chemical reactions and pathways involving glucose, the aldohexose gluco-hexose. D-glucose is dextrorotatory and is sometimes known as dextrose; it is an important source of energy for living organisms and is found free as well as combined in homo- and hetero-oligosaccharides and polysaccharides.
Identifier: GO:0006006
Synonyms: cellular glucose metabolic process; glucose metabolism
Parent terms: is a hexose metabolic process
Child terms with annotated genes: glucose catabolic process (4); gluconeogenesis (15)
Aspect: biological process
Evidence codes: IBA biological aspect of ancestor; IEA electronic annotation; ISS sequence or structural similarity

Genes annotated directly (4):
- gapdh (glyceraldehyde-3-phosphate dehydrogenase): acts upstream of or within, IEA
- gdpgp1 (GDP-D-glucose phosphorylase 1): acts upstream of or within, ISS | involved in, IBA
- ins (insulin): acts upstream of or within, IEA
- tfap2b (transcription factor AP-2 beta): acts upstream of or within, ISS

Genes annotated directly: acts upstream of or within, IEA | involved in, IBA (4):
- h6pd (hexose-6-phosphate dehydrogenase (glucose 1-dehydrogenase))
- hkdc1 (hexokinase domain containing 1)
- g6pd (glucose-6-phosphate dehydrogenase)
- gck (glucokinase (hexokinase 4))

Genes annotated directly: involved in, IBA (9):
- LOC100493823
- LOC100492955 (hexokinase-2)
- dcxr (dicarbonyl/L-xylulose reductase)
- adpgk (ADP dependent glucokinase)
- hk3 (hexokinase 3)
- galm (galactose mutarotase (aldose 1-epimerase))
- adpgkl (ADP-dependent glucokinase like)
- XB5992952 (provisional ortholog of ADP dependent glucokinase)
- hk1 (hexokinase 1)

Further genes annotated to more specific terms (19):
- fbp1 (fructose-bisphosphatase 1)
- fbp1l (fructose-1,6-bisphosphatase 1-like)
- fbp2 (fructose-bisphosphatase 2)
- g6pc1 (glucose-6-phosphatase, catalytic subunit 1, gene 1)
- g6pc1.2 (glucose-6-phosphatase, catalytic subunit 1, gene 2)
- g6pc1.3 (glucose-6-phosphatase, catalytic subunit 1, gene 3)
- g6pc3 (glucose 6 phosphatase, catalytic 3)
- gpi (glucose-6-phosphate isomerase)
- LOC116406747 (fructose-1,6-bisphosphatase 1-like)
- pc (pyruvate carboxylase)
- pck1 (phosphoenolpyruvate carboxykinase 1)
- pck2 (phosphoenolpyruvate carboxykinase 2 (mitochondrial))
- pfkm (phosphofructokinase, muscle)
- pfkp (phosphofructokinase, platelet)
- pgam1 (phosphoglycerate mutase 1)
- pgam2 (phosphoglycerate mutase 2)
- pgk1 (phosphoglycerate kinase 1)
- ppargc1a (PPARG coactivator 1 alpha)
- tpi1 (triosephosphate isomerase 1)
